Organism: Homo sapiens
Source: Alliance of Genome Resources disease annotations
Evidence codes: IAGP association of genotype and phenotype; IEA electronic annotation; IMP mutant phenotype

Associated genes (6):
- BMPR1A (bone morphogenetic protein receptor type 1A): implicated via orthology, IEA based on Bmpr1a (Mmu)
- MAP3K7 (mitogen-activated protein kinase kinase kinase 7): implicated via orthology, IEA based on Map3k7 (Mmu)
- MYH6 (myosin heavy chain 6): implicated, IAGP PMID:26284702
- PRKAG1 (protein kinase AMP-activated non-catalytic subunit gamma 1): implicated via orthology, IEA based on SNF4 (Sce)
- PRKAG2 (protein kinase AMP-activated non-catalytic subunit gamma 2): implicated via orthology, IEA based on Prkag2 (Mmu), SNF4 (Sce) | implicated, IMP PMID:15611370; IAGP PMID:11748095; IAGP
- PRKAG3 (protein kinase AMP-activated non-catalytic subunit gamma 3): implicated via orthology, IEA based on SNF4 (Sce)

Disease: Wolff-Parkinson-White syndrome
A form of ventricular pre-excitation characterized by a short PR interval and a long QRS interval with a delta wave. In this syndrome, atrial impulses are abnormally conducted to the HEART VENTRICLES via an ACCESSORY CONDUCTING PATHWAY that is located between the wall of the right or left atria and the ventricles, also known as a BUNDLE OF KENT. The inherited form can be caused by mutation of PRKAG2 gene encoding a gamma-2 regulatory subunit of AMP-activated protein kinase.
Identifier: DOID:384
Synonyms: anomalous atrioventricular excitation; anomalous A-V excitation; anomalous ventricular excitation syndrome; Auriculoventricular Accessory Pathway Syndrome; False Bundle-Branch Block Syndrome; Ventricular Pre-Excitation with Arrhythmia
Parent terms: is a heart conduction disease; is a congenital heart disease; is a Pre-Excitation Syndromes
